# negative regulation of cell size

Organism: Canis lupus familiaris
Source: Gene Ontology annotations
Aspect: biological process
Evidence codes: IEA electronic annotation

Any process that reduces cell size.

Genes annotated directly (1):
- CAV3 (caveolin 3): involved in, IEA

Identifier: GO:0045792
Synonyms: down regulation of cell size; down-regulation of cell size; downregulation of cell size
Parent terms: is a regulation of cell size
